Organism: Homo sapiens
Source: Enrichr library DepMap WG CRISPR Screens Broad CellLines 2019
Set type: genes whose CRISPR knockout reduces the fitness of a cancer cell line
Resource: https://depmap.org/

Genes (348):
CCDC6, SRRD, PTTG1, DDX28, SERINC4, NSRP1, PKD1, HNRNPH3, SNRPA, FRG2C, ATP5F1A, MRPL47, PLD4, NDUFB9, TCF19, FOXRED1, UBE2C, MRPS2, CYB5R4, DHX35, UPF3A, POLG, TRMT61B, GGT1, FANCM,
PIGH, GNPNAT1, RPL13A, TXN2, CDH5, TIPRL, OR4S1, TMEM41B, DDRGK1, LCMT1, TPM4, SSB, COX6A1, MRPL48, NME2, EEF1E1, DARS2, CYB5B, HNRNPCL1, NUBPL, PPME1, CTC1, MIGA2, PCDHGB3, NOA1,
CWC25, COX6B1, DUSP1, NUP50, DERL2, COA3, SLC35F2, LIG1, RFC1, KRTAP10-9, ITGA6, TMED10, HSD17B3, OPA1, INPP5K, DPH1, TXNDC17, EIF4EBP1, XRCC1, GUCA2A, UQCC1, COG6, MAEA, LARP1, FIZ1,
DDX39B, LINC02875, PTDSS1, MTERF4, UTP6, WDR48, ZNF469, RPUSD4, CD2BP2, CDSN, NSUN4, FKBPL, RRAGA, RHPN2, TMED9, GOLGA6L6, SIVA1, C3orf38, WDR59, ACTR3, CEACAM16, EIF3J, DLG4, SPDYE1, DPH2,
DDX19B, PTMA, GABPB1, DCPS, RNASEH1, ATP5PB, DDI2, PLEKHN1, MYO18A, TFB1M, OXSM, ACLY, NARS2, RABAC1, MS4A5, COQ5, ZNF22, CDH2, PDCD6IP, TMCO6, UBE4B, FIBP, RBIS, ACOT12, PNISR,
ZFAND5, NRAS, ZNF658, FSAF1, MRPL44, ZNF536, MPDU1, FCGR1BP, DLG5, NDUFS1, SYNPO2L, SLC26A8, TRUB2, NPIPA5, TRIM49C, SH3BGRL3, NDUFB3, LIN37, UQCC2, C19orf47, MYL9, DUSP12, TSSK3, ZBED11, RMND1,
FEM1A, RIF1, MIMS1, TSC22D2, CUL7, TRNP1, OTX1, ALG8, ACADVL, LIN52, NDUFB2, NDUFS8, RPL22L1, LIPT1, WDR54, MRPL23, NDUFAF1, ATAD5, SLC7A1, HPS6, GPATCH1, USP14, CHKA, RNASEH2A, SQLE,
SREBF1, XPOT, MRPL24, SPTBN4, TOX4, RBFA, COA5, SEC23IP, DIPK1A, KDSR, GPHRA, COPS9, RPS10, PCMTD1, FRG1, EXOC2, HSPA8, RPS26, NUP58, DET1, TMEM38B, WARS2, ABCG1, EID2, MRPL37,
PGM5, VPS4A, GPX2, SCAF4, GPATCH3, GATB, SH3RF2, FAAP24, CWF19L1, SLC27A2, MRPL22, PEX6, GCSH, DPH5, SCO1, KIFBP, SDHAF1, MTRFR, GRIN3A, RHEB, STN1, EMC2, GON4L, KRT32, TGFBR1,
ZNF511, SLC39A10, LEMD2, HLA-F, ALG12, REXO2, CLPS, ADNP, WDR83, NPIPB5, CAND1, CIC, METTL23, RFK, PRP4K, KCTD10, H3C11, ACAD9, ZBTB7A, MAPRE1, EMC6, FFAR2, EAF1, TVP23C, FBXO42,
SLC25A28, CRIPT, AQP6, VPS16, MRPS30, UBE2G2, MRPS28, KCNK4, VEZF1, HAX1, RPP25L, NIPSNAP3B, INMT, POTEI, COX4I1, MRPL46, USE1, SERF2, ATP5PF, TSPAN31, ALDH5A1, PTPRU, TEFM, HNRNPA1, TTC28,
PNRC2, RAD1, CSDE1, AP4S1, DGKE, ACSL3, TULP1, RBSN, CREB3, CIMIP2B, PIBF1, KIF20A, NDUFA10, TREML2, MCF2L2, TIPARP, CAMLG, MALSU1, PRPF39, SELENOI, COX11, NDUFC2, PYURF, TIGD1, ACACA,
SPHK2, TRMT61A, NDUFAF6, SNRPB2, BICD2, ATP5PO, KCNG1, HIPK1, CDC25B, MTRF1L, CTDSPL2, PTAR1, RNF25, IQCF1, PABIR1, NXT1, HMBS, MRPL51, OSBP, ANKRD31, TOMM70, CTU1, PPP2R2A, FOSL2, CTDNEP1,
LIMS1, ADAP2, TTC14, PRAMEF17, SSH1, PARN, YTHDF2, HEXIM1, JHY, FECH, RAB18, ZNF622, TPM2, USP1, NDUFB5, TUBD1, STRA13, COA6, AP1G2, COX10, NISCH, RPUSD3, LENG1

Gene list: HD-MY-Z
